Organism: Homo sapiens
Source: Biocyc, Enrichment Map gene sets

Genes (4):
- UROD (uroporphyrinogen decarboxylase)
- PPOX (protoporphyrinogen oxidase)
- CPOX (coproporphyrinogen oxidase)
- FECH (ferrochelatase)

Pathway: heme biosynthesis from uroporphyrinogen-III I
Identifier: HEME-BIOSYNTHESIS-II
